# POU1F1 (POU class 1 homeobox 1)

Organism: Homo sapiens
Source: ChEA3 tissue library, breast
Content: genes co-expressed with the factor in samples of this tissue

Co-expressed genes (300):
OOSP1P1, MTND1P27, MTCO3P42, SGO1P2, SALL4P7, ZNF852, OR52X1P, IGKV3-25, AC007041.2, RP11-325K19.6, RP11-281B1.2, RPL7AP69, RP13-238N7.2, MTND2P19, POM121L12, DEFB129, RP11-564C4.4, MTCO1P44, RP13-60P5.2, RP11-414H17.2, AC138517.5, GAPDHP56, RP11-565H13.3, CTB-162E12.1, COX6CP5,
HOXA3, BCRP6, OR5B21, RARRES2P6, HSPD1P15, VN1R11P, RAX, CTD-2319I12.3, SRSF9P1, RP11-111E14.2, BUD31P2, RPA2P1, RP11-666A20.3, RP11-108N13.1, AP000593.6, UBALD2, RP3-435K13.1, RP11-241M13.2, KCTD15, PRAMEF2, IGKV2-26, OR4A48P, RP11-432N13.2, ALG3P1, RP3-445O10.1,
CTB-78O21.1, MORF4L1P5, DEFB125, RP11-40B20.1, SIX6, PGBD4P4, DBIP1, RP1-232L24.1, FAM86MP, RP11-175P19.2, RP11-1021O19.2, MAS1LP2, PLA2G3, RP11-638L3.2, RP11-641C17.3, DUSP29, PSMD7P1, NECAP1P1, RP11-163O19.3, OCM, OR8G7P, COX6CP1, RP11-646J21.7, RP11-511B7.1, IFNA22P,
LCMT1, RP11-313I2.13, GUSBP10, NDUFS6P1, MED28P4, AL121657.4, RP11-688H10.1, ATG4AP1, IGKV3D-25, RPL29P22, OR1N1, RP1-76C18.1, AC245015.1, RPL21P103, C6orf118, HNRNPA3P3, KLF1, RPL32P33, SETP22, RP11-768G7.1, RPS3AP30, RP11-57B24.2, ZNF705A, A4GNT, RP4-791K14.2,
API5P2, LRRC71, ADAM7, IGKV2D-26, OR7E26P, RP11-212J19.1, KRTAP1-1, SAMM50P1, MIOX, RPS26P5, RP11-42O15.2, NELL1, GUSBP6, RP11-497J7.2, KYNUP3, PGAM1P13, LINC02914, TIMD4, AC013474.4, OR8H1, AC007386.3, FAM86B1, AC104306.4, SPATA31D3, KRT25,
NDUFAF4P3, SNRPGP14, PBOV1, PSMA6P4, TEDDM1, KRT18P46, SEPHS1P4, RP11-19H6.1, MC2R, MRPS5P4, RP11-665C16.1, UBBP2, VPS35L, MYCLP1, FAM201B, RP11-145E5.5, DRG1, PRAMEF1, RPL22P18, AKAIN1, RP11-310A13.2, RP11-386B13.1, REXO1L5P, PRTG, SAP18,
RP11-404F10.6, ERN1, RP11-8P13.1, CTC-448F2.6, AC017079.3, PPP1R3A, SPACA5B, DNAJA4, RP11-215D10.1, RP11-1148O4.1, IPO8P1, TRBV6-6, THNSL1, PDE4DIPP1, PRAMEF14, LINC03042, ADAM20P2, CFAP20DC, SIGLEC21P, AC090453.1, RP1-249H1.3, AC133644.3, AC007875.2, GS1-259H13.7, RP4-654C18.1,
CFAP100, CYP4F35P, TRAV21, KCNJ5-AS1, TRIM42, RP11-641C17.1, OR4A47, ELOCP19, REC114, TINAG, TUSC2, CELA3A, UBA7, RP11-157D18.2, NUBPL, UGT2B25P, LCE1C, MARK3P1, OR2V1, NIFK, THAP12P6, CHRNA2, RP11-274B18.3, CTD-2262B20.1, NDUFB4P6,
OR4C4P, SLC25A52, OR2AH1P, B4GALT7, ZNF165, RP11-122C5.2, AC171558.3, RP11-432M8.14, TBL1YP1, RP11-799D4.1, OR52M2P, TEKT3, RP11-744J10.2, CTXN2, HSPE1P6, BRI3BPP1, RP11-400G3.3, TRGV1, RP11-459D22.1, RP11-392C20.1, CTD-2396E7.7, TPI1P1, RAP1BP2, CHMP1B, KCNH7,
KRT8P40, OR4A9P, IGLL1, RP11-420K14.6, TBC1D10A, SPANXN2, CRIPTOP2, RP11-313I2.5, KCNA3, RP11-793H13.12, AC009963.4, RP11-446P9.1, GTF2H2C, OR8S1, CTB-180A7.8, RPL34P26, TRIM77, SLC14A2, BMP15, OR7A19P, AC109631.1, ABC8-43014700C16.1, KANSL1L, GRID2IP, TRGJ1,
TRGJ2, RP11-514O12.4, ZNF622, DAND5, SLC25A1P4, RP11-603B24.6, ZG16, RP11-432M8.8, CNBD2, AC098826.4, RP11-613M10.9, SEM1P1, AC004066.2, ST8SIA5, RP11-241F15.5, RPS27P22, SNRPGP17, MTND4LP13, RPL30P4, GPR65, TRBV7-6, IGLV3-16, TIMM44, AC092066.6, RP1-217P22.2,
OLAH, BRWD1P2, BEND7, AC003958.6, AP3M1, TSPYL3, AC005300.5, AC011999.1, GS1-124K5.2, RP11-261B23.2, DCTN2, CTD-2647E9.1, NIP7P2, UQCRHP3, IGLL3P, RP11-522B15.6, RPL37P6, MIX23P5, STK32A, TPTE2P4, OR51H1, XXBAC-BPG299F13.16, STX1B, RP11-511H9.3, RP11-1223D19.1
